Set: drug hypersensitivity
Species: Homo sapiens
Database: Harmonizome dataset GAD Gene-Disease Associations
Set type: disease
Association: gene-disease associations curated from genetic association studies
Measurement: genetic association by data aggregation from genome-wide association and other genetic association studies

Genes (25):
IL4R SLC19A1 CYP2C19 HLA-DRB1 MTHFD1 MTRR UGT1A1 IFNG IL4 IFNGR1 ABCB1 MTR ITPA SLC6A3 CYP2D6 CYP2C9 MTHFR CYP2C8 HLA-B TNF TYMS TPMT LACTB IL10 SHMT1
